Organism: Homo sapiens
Source: ChIP-Atlas target genes
Method: ChIP-seq peaks within 5 kb of the transcription start site, averaged over public experiments; at most 1,000 genes are listed

Genes ranked by mean peak score (1000):
SLC35E2B, FRG2C, FRG2, DUX4, MTRNR2L8, BCL9L, SLC35E2A, TINAGL1, MTRNR2L2, MSH3, DHFR, POR, C2CD4D, PPDPF, GPSM3, COL23A1, ARRDC4, SMARCD2, CDYL, SNAP29, PI4KA, PFDN4, NOXO1, GFER, IQCH,
AAGAB, POLG, PDXDC1, RGPD2, RGPD1, PRKCI, PLEKHB1, MTF2, MYH14, PARK7, TAF15, SH3KBP1, RNASEH2A, PRDX2, MAMDC2, CDC25C, MTRNR2L1, PPIB, SNX16, DOLPP1, FAM53C, LRRC75B, GGT1, OGA, EIF3B,
ZNF775, CNOT6, KLK6, PGBD4, EMC7, ZBTB32, GIT2, ANKRD13A, WDR97, MAF1, PCDH1, RNF13, CENPP, PTDSS1, MTERF3, GNB2, LSR, STX16, KHSRP, ATG101, LRATD2, RAB4B, MIA, EED, FRAT2,
ARHGEF1, FAM227B, DTWD1, YY1AP1, CENPN, SLC35A5, ATG3, PHRF1, RHBDD3, EWSR1, USP15, ATG16L2, UIMC1, PLEKHG4, PIK3R3, COX19, SPATC1L, FRAT1, FOS, MYO9B, HAUS8, DNAJB1, AKIRIN1, PRR19, PAFAH1B3,
CDCA7L, DAP3, EEIG1, HMGCS1, LMF1, NDST2, MRPS24, PMVK, DNAAF3, SLBP, PRKDC, MCM4, UNKL, STIP1, MYL12B, UROS, PDE8A, BCCIP, PTOV1, DNMT1, ZNF219, TMEM253, CFDP1, CIC, ETNK1,
ATP6V0C, SPTBN1, COMMD6, NOTCH1, SELENOW, ZNF217, TIGD5, EEF1D, KMT5B, ETV2, COX6B1, KAT7, WWOX, PAQR4, UBE2C, RASSF7, LMNTD2, HBP1, MBLAC1, IQCE, BRAT1, DGAT2, RMND5B, PITPNM1, TMEM160,
PPP6R1, BZW2, ANKMY2, ZNHIT1, PLOD3, PAXIP1, UCHL3, KCNH8, FLCN, LAMB3, VPS37B, ABTB2, RNF103-CHMP3, RMND5A, PPP5D1P, CALM3, PRDM10, SETD5, TMEM63A, BCL6, WASL, TSKU, MYL12A, TNRC18, RTKN,
XRRA1, SPCS2, EIF2D, OXR1, HMGB1, FUS, STK35, ACSS1, RPL35, ARPC5L, HNRNPL, USPL1, KANSL3, FER1L5, TEPSIN, NDUFAF8, DGLUCY, TRAPPC6B, PNN, GTPBP6, E2F6, CDIPT, ZNF609, CCDC59, SLC25A42,
ANKRD39, NOL8, NOCT, ZNF8, WWP2, PROSER3, HSPB6, SACK1D, CNOT3, PDE6A, ZCCHC4, LIN54, IL17RB, CHDH, CDON, ITGA6, SHKBP1, FOSL1, MTBP, MRPL13, MTRNR2L9, NWD1, C21orf91, CCNL2, TSPAN4,
POLR2L, MRPS31, EPN1, USP3, DBP, SSBP1, MAT2A, RRBP1, ZFAND3, PEX39, FANCI, BRICD5, H3C6, RUMY3, SLA2, UBE2B, CDKL3, PIP4K2B, DPP9, BMAL1, DPY19L4, GTF2IRD2B, TTC9B, CCNP, DRAP1,
C11orf68, ULK4, ARAF, FGFR4, PSMD14, PSIP1, ARHGAP19, ZFAND4, RBM7, C11orf71, KRT15, PGP, LUC7L2, MAGIX, CABP7, OGDH, MLST8, SYVN1, LAD1, HHIPL1, CCDC85C, RRM2, CNFN, TP53BP2, CNOT1,
SRI, TMEM260, SRGAP2B, RUMY4, FDFT1, TMEM45A, HMX3, IRF2BP2, TTLL7, FRMD5, ZNF335, CNP, TSKS, RPN2, MROH8, AP2A1, UFSP2, TOP2A, CFAP96, NDUFB1, HDAC2, CPSF2, TANGO2, ARVCF, MTCH1,
HBB, MIA2, CYP2R1, LEPROT, LEPR, DISP3, SERTAD1, TUBB4B, STK32C, LRRC27, THOC1, SLX1B, SLX1A, BOLA2B, BOLA2, NUCB2, PRCP, DDIAS, SOD2, NCDN, KIAA0319L, STX18, SLC5A1, KANK1, ANKRD12,
RUBCNL, MRPS11, MRPL46, PRKACA, SMC3, ANP32B, TARDBP, RPL22, PRDX1, UBA1, ZMYM5, RNASEK, CBX5, BACC1, TNS2, PRR3, GNL1, ATAD2, SS18, TLE3, STXBP3, DNAJC14, ATP8A1, RABGEF1, ANP32A,
TMPRSS3, MRPL21, IGHMBP2, MICAL2, LANCL2, TES, TRAF2, RAB33B, CLDN12, OSBPL2, C6orf62, SP2, PLA2G7, UBE2A, ATP5MC1, ACAP2, TBC1D17, SHROOM1, PSPN, ALKBH7, AKT1S1, PRRC2B, GLIPR1L1, CAPS2, ZNF3,
WASHC5, NSMCE2, ZNF180, UQCRC2, PDK2, SORT1, PELI1, MSANTD4, PPP1R13L, POLR1G, PLPP2, KMT5C, C2orf42, OTUD7B, AP3S2, FMN1, BAZ1B, UCKL1, UQCRQ, GDF9, MBNL1, SELENOH, INTS12, GSTCD, MGRN1,
SRGAP2C, GBA1, RUMY2, PIF1, BOLA2-SMG1P6, NUP107, SKA2, PRR11, ADAP1, HECTD2, PLAG1, CHCHD7, ZMYM2, CALU, SRGAP2, RUMY1, ZNF572, PSMD6, LRCH4, FBXO24, CCDC9B, ATF7-NPFF, ATF7, HDAC1, KCTD2,
ATP5PD, TRIP4, FMC1-LUC7L2, FMC1, FBXO5, PMF1-BGLAP, PMF1, OTUB2, ETV4, HNRNPA1, POLR2J3, NUF2, BCAS3, TMBIM4, NCOA3, SSNA1, ANAPC2, SIRT2, NFKBIB, ITGB3BP, EFCAB7, PTPRA, PTP4A2, NBEAL2, FASTKD4,
RASEF, EFNA4, SPRYD3, EIF2AK3, PACSIN2, PANK2, CNNM2, WRAP53, TP53, CENPE, PLCE1, ARHGEF38, OTOGL, VTCN1, SMIM35, EIF1AD, COQ8A, BANF1, NFE2, KIF1B, MRPS23, DUSP6, GOT1, TMEM168, NLK,
RPS3, H2AZ2, RPL19, CACNB1, CCDC12, HOMEZ, FAM228B, GTF2H2, SEPTIN9, ISOC2, ZNF687, TMEM94, TCP11L2, SLC33A1, LSG1, MRPL40, HIRA, ANKHD1-EIF4EBP3, ANKHD1, FARSA, CALR, PPM1D, SLC24A1, INTS14, TRIM37,
SLC11A2, INAVA, SMC4, IFT80, ATG9B, ABCB8, MADD, CLTC, HR, UTP18, MBTD1, ATP5F1E, NFYC, SLC35B2, GPR137, BAD, UXS1, LMCD1, HYAL2, SF3A3, NARF, MED23, ADPGK, PELATON, RNF6,
DSTYK, AKR1E2, DCLRE1B, AP4B1, SLC44A1, NR6A1, RBBP5, PDIA4, MYT1, MRPL44, EMSY, IVD, GTF2H2C_2, USP17L20, RBM42, PKNOX1, USP17L22, PEX3, ADAT2, VBP1, PCLAF, C7orf57, GATAD2A, MAST4, CANX,
HACD3, TUBD1, RPS6KB1, H3C15, H3C14, H2AC19, H2AC18, TRIM2, TMCC3, UFD1, CDC45, TMEM258, FEN1, TMEM242, MRPL45, HNRNPUL1, GIPC1, COPS7B, WDR62, THAP8, ZNF574, WDR11, MACC1, MATCAP2, UNG,
ALKBH2, MTSS2, CSNK2A1, ZKSCAN1, NUDT2, FAM222B, PRKAB2, CHD1L, ARHGAP39, GET3, COMMD2, TOMM40, EFNB2, CD164, SHF, HDGFL2, FZD1, GGNBP2, BACE1, UBC, SREK1IP1, CWC27, TFPT, PRPF31, COA1,
PRR7, DHX36, ABHD2, TMTC4, LYRM1, DCUN1D3, B4GALT7, FBXO32, RAB5B, TTBK2, RPS7, DOHH, TESK2, GTF2IRD2, RPS29, RAB28, DIAPH1, LOC102724652, CRYAA, SNX17, EIF2B4, CDKN3, PRKAG2, PTCD3, POLR1A,
MAMSTR, H2BC12, H2AC12, LEMD2, ZNF300, MIA3, FBXO33, SPTLC2, VMP1, PTRH2, TMEM60, SPATA20, PXMP2, POLE, PHTF2, UGP2, CNPY3, ZSWIM4, SPAAR, GTF2H2C, DAZAP2, RPL26L1, RUVBL2, GYS1, RAB11B,
G3BP1, PTMA, PAK4, PSPH, CCT6A, MEIS1, KCTD7, IFT46, PRORP, PPP2R3C, OSBP, NREP, FAM227A, CBY1, DICER1, LRRC37A3, WDR74, CSPP1, COPS5, RWDD1, VIRMA, CTDP1, ATP5F1B, YJU2, CEP63,
ANAPC13, ZNF862, PARD6B, SRSF7, ZNF24, KCNAB2, ARID2, TBC1D30, RBM28, PAIP2B, NOL11, MYADM, MTMR14, RFX1, NDUFS7, STEAP2, SCAND1, CDK12, HLF, FAM110A, ECHDC2, HNRNPC, ACTN1, ZBTB3, RDH12,
DENR, FANCF, ZBTB45, ARHGAP27, COL9A2, GSN, OPA1, H4C15, H4C14, B3GALT2, KMT2A, TTYH3, OPA3, HEXIM2, RBM48, PEX1, ASPM, SLC46A3, TRIM29, FAM217B, IFT52, UTP23, ARHGEF5, AK2, RBM27,
EFR3A, CDK16, TADA3, ARPC4-TTLL3, ARPC4, TSR3, GNPTG, CCT5, ATPSCKMT, S100A13, PPP6R3, ZSCAN22, SF3B6, EIF3E, TATDN1, NDUFB9, CHCHD6, ARL6IP1, PCNX3, MAP3K11, KLF10, NSFL1C, USP17L11, CYTH2, RPS19,
BRIP1, ECPAS, GATAD2B, SH3TC2, FRA10AC1, SASH1, MOCS3, MAP4K5, DPM1, BICD2, ATL1, MYL11, USP30, GALK2, COPS2, CLIP2, ACAT2, TYK2, PTCD2, PRICKLE2, MRPS27, DDR1, DYNLL1, XPA, TRIB1,
TBC1D31, SS18L1, PSMA7, SLX4IP, RAB7A, MKKS, TOM1L2, RPL27, METTL9, DRC3, WDR36, PPFIA3, LIN7B, C19orf73, CUL2, RHPN1, NDUFS3, KBTBD4, GTF3C3, DCUN1D4, RBBP8NL, LDHA, FYN, TMEM41A, PALB2,
DCTN5, CFAP20, CDK2AP1, ARL14EP, NCMAP, DDX41, EPYC, PPP2R2B, YIF1A, TOM1, TMEM209, TMEM151A, SSMEM1, HOXA3, CFAP221, NCSTN, MTMR12, COPA, SYT7, PRR25, PPP4R3B, MAN2C1, AURKAIP1, ATP5IF1, ADI1,
RUNX1, SETDB2, KPNB1, ING1, CAB39L, INO80C, SMARCAL1, NME1-NME2, NME1, USP17L18, STAT1, SLC25A38, PKM, KRT8, SKIC8, MAN1A2, THEM4, RCN2, CYP24A1, FASN, TMEM222, RUVBL1, PRMT1, NSA2, KATNB1,
GFM2, YJU2B, ADNP, DGCR8, HGS, ARL16, LRPPRC, CYP2W1, SLC25A10, HIBADH, SUPT7L, SLC4A1AP, POLR3E, POLR3B, PNKP, MAPK1IP1L, USP32, TPBG, CLDN3, NRARP, EHF, ASH1L, STAT3, OPRL1, C18orf21,
KDM3A, GABPB1, RPL37, NPAS4, NBN, FAM133B, ADGRL1, SOX6, RLN2, RNF139, KMT2E, DYNC2I1, TMEM218, SMG8, PHPT1, MAMDC4, EIF3F, BMP7, IFT56, LOC100129484, AFF1, LKAAEAR1, CSKMT, C11orf98, HEXA,
CHD6, SLC25A25, RB1, NAIF1, NPL, CYB5R2, RPUSD3, PDE4DIP, USP8, SC5D, PRR12, SIPA1L2, NIPAL4, COBLL1, AP4E1, ZDHHC5, KANSL2, LGR6, ENPP5, TRAF4, NF2, GOLGB1, WDR53, FBXO45, HSCB,
CHEK2, ZNF277, GET4, F11R, DOCK4, CCNC, SDF2L1, CKAP5, SKA3, MRPL57, TDRKH, SUPT20H, SP1, DCPS, ALDH4A1, ZNF165, UBN1, GLYR1, ZSWIM1, PERP, CCDC102A, PI16, CSDE1, SPSB3, FGD5,
GTPBP10, SRRT, PLEKHF2, FAM78B, CEP164, ATP1B1, TRIP10, GPR108, OSGIN1, NECTIN3, HUS1, DPP3, ZMPSTE24, SPATA13, PER1, MRPL42, DDX1, CRBN, ALG10B, TMEM65, PGBD2, DRC8, COPS4, SLC39A4, LRRC61,
ERCC1, CPSF1, ACTR3C, ZNF564, FMO1, PPWD1, LAMP1, CENPK, TTF1, CFAP77, FBXO31, SRGAP1, RBBP6, GGCT, ZNF212, RTF2, TK1, KIN, ATP5F1C, COPS6, TMEM170A, OARD1, NFYA, DRG2, ZC3H6

Factor: SOX9 (SRY-box transcription factor 9)
